Organism: Homo sapiens
Source: ChEA3 tissue library, lymphatic
Content: genes co-expressed with the factor in samples of this tissue

Co-expressed genes (300):
RP11-583F2.6, TUBBP9, CTXN3, TMSB4XP8, RP11-483E23.2, RP11-895M11.2, PPP1R3A, OR2B6, BNIP3P6, RP11-747E23.1, RP11-72M10.4, EML6, BNIP3P7, AKT1, LA16C-13E4.3, RP11-5P22.1, AP000362.1, MAGEA9B, LL22NC03-24A12.9, YWHAEP1, RP11-622J9.1, LCE1B, PMEL, DGKB, OR2AT1P,
BNIP3P2, SRMS, RP11-179H18.5, HLA-DRB4, PFDN6, RP11-497H16.8, AC090954.5, TTC41P, VN1R9P, HOXC13, RP11-533K9.3, DCANP1, RP11-141C7.3, OR51A9P, FAM78B, RP11-514P8.6, SULT1C2, PNMA6B, EPB41L4B, IL1RAPL1, RASA4, AC026150.6, JAKMIP3, GPR158, GULP1,
MANSC4, RANBP3L, AC009237.5, STEAP2, RP11-810K23.10, RP11-810K23.9, EFL1P2, EDDM3B, AKAP8P1, GTF2IP23, MME, PTGFR, HTR2C, RASA4B, CSAG1, HOXB13, TMEFF2, AR, CLPSL2, EPHA6, MAGEA2, GTSF1, CTC-830E23.1, RP11-1081M5.3, PRKD1,
PPFIA2, EEF1B2P8, NUP42, CARS1P2, STEAP1, NOL4, IL18, GRK1, ZNF519P3, RAD1P1, CNR1, NCAM2, FOLH1, PRAC2, VDAC2P1, NF1P1, KLHL1, OR11J2P, CNTNAP4, TMBIM7P, TTC6, RP11-744O11.2, ZBBX, RPS26P5, AC142525.1,
FOXA1, RP11-498E11.2, ARHGEF26, AC133551.1, FBXL17, TP53TG3F, MAGEA3, EBI3, BCAP31P1, ERH, PRAC1, MAGEA6, NF1P2, RP11-429A20.2, GOLM2P1, SPATA20, VCY, VCY1B, GAGE12F, GAGE12G, GTF2H2, RP11-512G4.1, GDF9, HLA-DPA3, OR11J5P,
STXBP5L, RP11-173M1.5, AIDA, NLGN1, LRRC31, SDHDP1, PATE3, SEMA4A, RP11-419C19.3, PPP3CA, GTF2H2B, ATP5MF, IGHV1OR15-6, RP11-153M3.1, RP11-500K19.2, LUZP2, RP11-1J11.1, NF1P9, SLC30A4, RP11-341B24.3, RP11-20I6.1, PCDHB5, OCLN, CHDH, PRDX4P1,
RP11-75L1.2, MAGEA12, GAGE1, METTL27, RNF224, UGT2B17, AC125634.1, C11orf71, RP11-137L10.5, CSMD1, RAB6C, NBEAP1, RP11-476J6.1, TAS2R2, RP11-168A11.4, SLITRK3, DNASE2B, PEG3, OR13K1P, RP11-713P14.1, DDC, SNX18P12, USP54, RP11-678L1.1, RP11-478B11.2,
NIPSNAP3A, RP11-471N19.1, GAGE12J, GPRIN2, MMP26, PYGO1, OPRK1, LDHAL6EP, TSPY7P, CASQ1, RLN1, RINT1, MTATP6P30, MYT1, ADGRG6, RBBP8NL, RP11-435I10.3, RP11-12N13.2, RP11-439M15.1, RPS20P35, RASSF4, RP5-1046G13.2, TMEM144, AC090945.1, MRPL32,
OR8D1, SLC25A17, DSEL, TRAM1L1, CLUL1, OR7E96P, MAOA, RP11-419C19.1, CSAG4, SI, SACK1A, MANEA, NETO1, CSPG5, USP24P1, OR52E7P, FAM162A, RP11-566K19.11, SVIP, C10orf62, BSNDP2, RP11-241F15.1, GTF2IP3, RP11-328P23.3, NUDT12,
EDN2, AC024937.6, NDUFA1, RP11-521A24.1, RP11-32B5.2, ZNF519P2, RP11-60E8.2, MTCO3P38, RP11-420C9.1, PMS2CL, PKP3, HNRNPA1P73, FAM156B, ATP5ME, BNIP3P3, SELENBP1, AC020915.2, HMGN1P12, CCDC110, CFAP276, CDRT15P10, RP11-241F15.3, GARIN6, SLC4A4, THAP12P4,
AP1M2, RP3-405J10.5, RBMY2YP, RP11-603B24.6, RNF187, RP11-928F19.3, RP11-566K19.8, RP11-846F4.10, CHMP2A, PHF2P2, FOXD4L5, ZNF603P, TLCD1, RP1-228P16.1, GAGE13, OR1AA1P, ACP3, H2AB3, RP11-15B17.2, AC011515.2, RP11-38J22.2, ZMYND12, IL37, RP11-241F15.10, CPNE3,
CCL11, AC009237.2, URGCP, LTO1P1, GGCT, ARL1, CTC-461H2.2, KCND1, LL22NC03-84E4.13, MTND4P17, GOLGA8A, HESX1, VN2R17P, PAGE1, MSH5-SAPCD1, NAALADL2, MIA3, STX19, TMEM125, RP11-215D10.1, RP11-548K12.3, EDDM3A, AC004754.3, ANAPC7, OR52Q1P

Transcription factor: ZIC2 (Zic family zinc finger 2)
